Transcription factor: MAFB (MAF bZIP transcription factor B) (part 1 of 2)
Species: Homo sapiens
Database: TFLink, small- and large-scale evidence

Targets (5483):
ZFYVE28, WIPI1, SLC30A6, DSG2, ZNF454, ZDHHC4, TMEM143, PLEKHO2, SERPINA3, C11orf24, VAV3, EPC2, RABGGTA, NDUFB2, RNF213, RASGRF2, SPATA17, PRKAG2, RAB10, GLS, GIMAP8, LMTK2, GLB1, MRPS12, AK6,
CDC42, CAD, RPL8, TRMT61B, PRR13, C2CD4A, RAN, SERINC1, NUP214, FBXO11, ZNRF2, IDI1, MRRF, URM1, PLS3, INO80B, PKIA, LIMK2, SLC5A3, CA12, NR0B2, RHOV, IFT56, BRCA1, RXRA,
TIGD2, CCNJL, DCP1A, ARHGAP12, ASL, RDH13, RBM12B, MIF, FLVCR1, TKT, ZNF860, ZBED5, LIN7C, ADAMTS18, IRX5, SMIM15, SCARB2, TMEM259, THRAP3, GPNMB, CCDC18, PHF5A, INSR, GIPC1, RBM4B,
PTRH2, WDHD1, CTDSP2, PSMD11, NOPCHAP1, ZC3H3, MAN2B2, HGFAC, PIGBOS1, TIPIN, ZWINT, CBFA2T2, MKRN1, LGALSL, PNN, SELENOP, TIGAR, ZNHIT6, EMC9, JDP2, NUP58, DHDH, MTRNR2L1, PBRM1, SLC33A1,
KLHL24, DSC2, COPA, KHK, DIO1, NR4A1, GATD1, TBCC, HIBCH, ATG4C, TMPRSS7, TTC9B, UFC1, SIN3B, ZNF266, SYNE2, HTD2, TSPAN7, LRSAM1, SPIDR, LATS2, DDIT3, PER1, INTS14, PSMC1,
PACSIN2, NDUFS6, RRH, WDFY2, MARK2, OAZ1, AHCYL1, MRPL55, MYL6B, PLAAT4, SGK1, HUS1, MRPL58, MED17, TMEM69, CXADR, TMBIM6, UBE2D3, SLC25A16, FANCI, MYH10, C1QTNF6, DERL2, CDKN1C, AP3M2,
UBE2J2, CLCA1, SLC25A6, PNRC1, EFEMP2, FAM161A, DNAH12, PGBD1, DEPP1, BBOF1, PRDX5, NAA15, BASP1, CCDC88A, BMP2, ITGB1, MED20, TP53I13, YWHAE, KAT5, RORC, DNMBP, OAS1, CSNK1A1, SLC35F2,
ACAP1, TM2D1, S100B, IDS, NUP54, PIK3CB, COX20, VDAC2, ZNF570, HECTD4, MCM5, WASHC4, LMTK1, RANBP9, HAUS3, PASK, HSPA6, FNDC3A, GRAMD4, SRD5A3, TRAF7, MRPL17, CYB5R1, RAB5C, CREB5,
SETBP1, RCC1L, BUD31, TLN2, ZNF620, TRIM26, ALKBH1, GPR180, AIP, CTSC, ANAPC13, CRIPTO, PPP1R14D, TLE3, CDC123, MARCHF6, ACTRT3, NDUFAF3, PGAP1, PSEN1, ARCN1, FAU, IL5RA, ARL4D, PPIA,
FCF1, FOXJ2, TPST1, HSPE1-MOB4, H2AC25, FMO4, ARRDC3, PTPN13, CCDC32, STRN, DDX19A, RNF223, THUMPD2, MED22, ATF7, WSB1, MBOAT4, PRELID3B, PGK1, CNOT3, MRPL53, MRPS15, SLC36A4, THAP9, USP38,
MYBL1, TPMT, CD9, PRKAG1, ING1, MTF1, PAIP2, XTBD1, FAAP20, USF3, KRT10, EFR3A, PFKFB3, NFKBIZ, TANK, S100A14, PPARD, CCT5, ESD, ZNF564, CAPZB, ACAA1, NUP50, CWC25, RNF128,
SLBP, ZNF891, RBCK1, SERPINE2, NDUFB9, ZNF117, OBI1, DYNLT2, KIF27, DUSP14, CFL1, DYRK2, RPS7, JAG1, FGL2, PDLIM7, EIF2A, NEK4, PLEKHA1, BTBD17, CYRIB, KBTBD6, NEURL3, DDX39B, XPO6,
CREG1, ARSD, NFU1, UEVLD, STK24, MYL6, FAM168A, AFMID, PIM2, ZNF829, AP5Z1, ATOH7, PPM1B, TBKBP1, CCDC102B, PIGA, EXOSC6, IL1RAP, CARNMT1, RBM18, C11orf98, KIF20B, BRSK2, CACNA1A, PIDD1,
HNRNPF, TRIM69, TRMO, ALDH3A2, FBXO38, LENG1, CTH, ILF3, ANKRD23, PMVK, ASNSD1, FGF1, PIP4P1, SRRM1, PDLIM2, N4BP1, SETD5, DYSF, EI24, CDK7, ARHGEF7, FAM240A, DNAJC14, SYT13, MCRIP2,
CELF6, FAM13B, SYS1, DCAKD, MLX, CAPN12, FTL, TBC1D13, DMGDH, RARS1, CEBPZ, DGAT1, VPS13B, ZSCAN23, PCBP1, MTFMT, GNG3, MRPL19, TMEM115, ELF4, ZNF483, CHID1, SLC25A26, IRF1, NME5,
METTL16, ATP5MF-PTCD1, OAZ2, POLR1F, BIN1, OR10S1, RASSF10, PUF60, NUDT8, CRNKL1, MYADM, TCF12, UBE2F-SCLY, ADIPOR2, PIEZO1, CDC42EP4, SAR1A, ELF2, RAB22A, ZBED6, EHD3, DAPK3, GABARAP, TRAF4, MRPS18B,
LRRC47, CEP104, REEP4, SECISBP2L, GAS2L1, STAM, LIAS, CYB5D2, BHLHE40, C2orf80, RBM47, DGKA, CAPS2, PCDH7, H2AC4, USP22, MTREX, VAPB, AMBP, DNAJA1, TARBP1, KIAA0825, TP63, COX10, STAU1,
MRPL39, CROCC2, ZNF852, HMGB1, MAP6D1, HES2, CDV3, CLEC7A, HS3ST3B1, SOWAHC, ARFGAP2, APOL6, TTC29, SF3B6, H3C15, RPL7A, ZMAT2, PON2, EPB41L2, FBXO4, ARHGAP32, FAM120B, EPRS1, LDOC1, KICS2,
CTPS1, CNOT11, ERICH5, LMNTD1, BAHCC1, AP5M1, MDC1, SMG7, PCDHA1, SGTB, FBXL17, BRI3, FBXO5, ARHGEF2, FUCA2, ODAD1, CWC22, ATP1B1, KREMEN1, HDLBP, ATP6AP2, CIAO2A, RNF227, VPS4A, ADAMTS1,
MPC2, HDAC5, EIF2S3, TRIAP1, BPTF, DEAF1, PBLD, RPS27, UROD, C1orf50, USP9X, PLAGL2, PYROXD2, GGNBP2, RGS2, C6orf120, DCK, DIP2A, ZNF511, SPATA4, BOD1L1, CTNND1, AK1, MIB1, GIPC2,
PPIL4, SNX19, STK3, STK26, GUF1, RNF103, NIPAL3, ETS2, CHD1, MMUT, SSU72, FGFR2, KAT6A, IKZF2, KHNYN, ECHDC1, NFATC1, RPS19BP1, TIMM10B, FOS, CEP44, NXF1, POLD1, FLNB, CSNK1G2,
CAPNS1, SLC25A47, EIF4A3, PNPLA8, DYNLRB2, BTF3, KLLN, CPSF1, TMEM50B, PTTG1, DTL, TBC1D14, HYI, NFKB2, SOST, ZNF579, FRAS1, WRN, EFNA1, INTS6, DUSP6, TXN, STRADA, TRAJ40, ATXN3,
RAB38, ZC3HAV1, GMDS, ARL6IP6, TAPBPL, SENP1, NDUFB5, UBB, MRPL40, UAP1, RSRP1, DYNLT4, LRRC28, TMEM41A, SRSF10, ATP5MC3, AASDH, EEF1AKMT2, ZNF425, GLMP, RFFL, FEZF2, TOB2, GNA12, FRS2,
RPL19, TGDS, HPS4, HPF1, TTI2, EPHA2, FAF1, UPF3A, BTG1, ABTB1, PCSK9, MEIKIN, ATP8B2, EPS8, RPL34, TTPAL, IFI6, CCND2, EBPL, IGSF8, PKDCC, ZNF830, HDAC3, CYP4F3, IFT54,
ACLY, MICAL1, ISG20, SUSD4, NDUFB3, LURAP1L, DCAF1, ENSA, HS1BP3, DDN, ATP6V0A2, PTS, TLR6, PLCG2, C22orf46P, IQANK1, SRSF1, MOXD1, CHD3, NUP98, SMAD3, STKLD1, EIF3B, ARHGAP33, PTPN14,
ISOC1, SLC39A10, NADK, AKAP13, CKS2, SPTBN4, PHACTR4, SMURF2, LMF2, CD44, SLC17A3, DNAI1, BIN3, ZNF414, NIPBL, TCTA, SPTY2D1, NRDC, HTT, NPIPB2, LDAF1, XPNPEP3, SH2D3A, CCDC50, ANAPC4,
ZNF496, FKBP1A, PPRC1, METAP2, SLIRP, UBR3, RFX3, MGME1, RPL21, ERP29, FAM110A, SOCS1, LYRM2, NUP88, QSOX1, PRIM2, GPAT3, UQCRH, PNPO, SELENOT, IMPACT, SAMD4B, INPP5F, BTG2, EXT2,
STMP1, CASC3, RAD23B, HAS3, PLK2, DUSP7, GRB2, NHERF1, GNAI1, INSM2, NDUFAF6, MIGA2, USP34, QPCTL, SPACA6, AP5B1, RAPGEF6, PAPOLA, FGD6, KIAA0232, HSP90AA1, NDUFAF5, CRK, RHBDD3, BAG1,
ZNF547, TINF2, HMGN2, VCPKMT, ATP10D, TUBD1, PRKAB1, H3-3A, CSRNP3, POLR2E, LDB1, CA8, FUBP3, SIAH1, SWI5, NLGN1, TSC22D2, SLC22A17, DXO, PFKFB2, PPP1CC, RBM46, SPATS2L, SENP8, B2M,
GPR149, EIF3E, DAD1, LIN52, HNRNPH2, XRCC4, ZNF669, YIPF7, EVI2A, CHURC1, VPS39, BRAF, BUD13, FOXRED2, FUS, MALL, MAP2K1, PRDM2, DDX3Y, CENPN, RPL28, SMAD1, PPP1R21, HELQ, PSMD3,
IRF2, TOX3, ATP2A2, PIM3, MAPKAPK2, PEDS1, GNAI3, BRWD3, FAM228B, IGF1R, AFF1, TARS2, ZNF460, STARD4, RAMAC, CCND1, ABCA5, SAMD3, UBIAD1, USH2A, FYB2, IMP4, SPESP1, TRGV1, B3GNT5,
DAPK1, SEPTIN2, SCAP, SERPINB7, E4F1, GNPAT, ARPC5L, RPN1, DNAJC25, NDUFB1, PYGB, ARL2-SNX15, PNISR, RBKS, FAM222A, IKBKB, MCPH1, EAF2, ZNF3, UNC5B, TNFRSF10D, PACRG, RHOF, TSLIG3B, FHIP1A,
HOOK2, SS18L1, ZBTB43, ATAD2B, PLEKHG5, KPNA1, SOX14, VAMP1, SPTSSB, FAM89A, KAT2A, RTRAF, YWHAB, SKIDA1, PKN2, EIF4G1, MKI67, ERP44, NPW, SUGP1, JAK1, CASP3, TDRP, ARFIP1, TTC32,
BRMS1, MACF1, NDUFAF4, DCAF6, H2BC9, KDM7A, VRTN, CSRP1, AZIN1, ORAI3, SLC15A4, ZNF317, TUBA8, PCDH18, ZNF576, TAF13, ASAP1, CCNYL1, ZZEF1, GRHL3, SPAG1, OXCT1, DUSP10, CDC23, PRORP,
TMEM271, CSKMT, MCF2L2, DCBLD2, INHBA, TLE1, CFAP298-TCP10L, PPP1CB, MOB4, SGK2, EGR3, DYNC1H1, EMD, NQO1, SRSF4, RINT1, PNMA8B, PRDX2, GPR19, TFEB, RIPK2, FAM204A, FBXO33, CLCN7, MMP9,
XKR9, TUT7, SLC12A6, RAB13, FGF9, MYO5A, DENND6A, IRAG1, KATNA1, WASL, GART, EXOC4, VPS36, EPOR, IRF2BP2, ZCWPW2, GSAP, GABPB2, PROCR, DPP9, KLF11, SON, DSG1, EIF2B3, DPY19L3,
EML4, ZNF254, ATM, FAM120A, A2ML1, WNK1, LANCL2, SH2D7, GOLGA2, GBF1, FASTKD5, PPP6R3, KLK10, XPOT, HK1, SCYL2, SETD3, FBXO36, AIFM1, PSMB5, BTBD1, STXBP3, RPF2, CALR, RPL36AL,
PIK3C2A, TRA2A, ZBTB48, RTN4, IL12RB1, WDR47, PIK3R2, PHB1, HSPB3, MGAT5B, WNK4, LITAF, CENPE, TOP1, H2AZ1, TTC19, APP, TNIK, CCT4, MTURN, UFD1, ABCD3, ISCA1, NEDD4L, MED25,
RB1CC1, ACY1, FKBP9, MARF1, BORCS7-ASMT, EMC7, COQ4, TIMP3, TENT5B, ZNF148, NALF2, SPAG8, SNRPB, MTIF2, CATSPERE, TOMM6, SACK1E, UBE2E1, SPOPL, SLC4A7, ARPC4, HAUS6, CRYZ, DNASE1L3, GTF3C1,
ERMARD, ARF4, ODC1, TRIM25, CYP4V2, AOC3, KCTD5, VMP1, SANBR, INO80B-WBP1, STK17B, ZNF706, SNAI2, GGA3, PLXNA2, GCA, FILIP1L, MORN1, RNF152, TRIM28, SLC16A3, YAE1, RNFT2, SRM, RORA,
WDR62, CNBD2, PDE7A, ARPP19, S100A6, ASDURF, GMPPA, UBE2V2, PALMD, RIOK3, UBTD2, ZNF772, WDR27, MED12L, EEPD1, CCDC7, AHNAK2, PDE4D, MAPK8, SIM1, APBA1, RCOR1, HNRNPA1, CSTL1, ADARB1,
UBR5, PPP1R3E, ZNF219, ACYP2, MDM4, ZNF611, GUK1, USP53, SNRPD1, UTP25, VMA22, RBM8A, CNGA4, CLNS1A, MTHFS, AZIN2, MAP4, ZNF10, TRAPPC2, GOLGA7, PRMT3, NSUN3, ZSCAN30, MZF1, NME6,
ANKRD22, MYLIP, ST3GAL1, ZBTB18, ZC3H8, ZNF260, ACTN4, PSMA4, RAC3, RBL1, CBX4, TEX261, MAP3K8, ANKHD1-EIF4EBP3, SNX24, TMEM147, ADM, CBR4, BKGD, IL6R, OTUD1, ZNF25, AHI1, RIF1, RALGAPA1,
FBXW2, NMT2, PPIH, PUS7L, SNX5, MRPL24, CHTF8, TXNRD1, SNX11, MYCBP, EFCAB14, SGTA, CHMP3, HS3ST1, MGLL, ATXN2, SMG5, CHCHD4, ABCG2, PPP6R1, MTHFD2, POU2F1, ZC3H12A, TXNDC16, BUB1,
ZC3H10, MYO1B, DENND4C, CCDC9, CLIP1, BCOR, DAZAP2, CDKL5, SYNCRIP, ABHD5, ZCWPW1, C17orf75, AP1AR, CRELD1, DNAJC15, NSUN6, FIP1L1, DR1, ZNF213, HSD17B6, DPM1, ENAH, MPPE1, FAXC, SIKE1,
TSFM, AHCTF1, ZNF300, RGL2, SET, ATP6V1E1, NUF2, TATDN1, PTGFRN, VEZT, LRATD1, ARL2, TXNDC5, COPS3, ADIPOR1, RNF19B, TENT2, MATCAP2, PLEKHF2, SLC8B1, ITK, PPP2R1A, PRRG4, GPR18, TIMM17A,
SMARCA1, RPS28, CNOT4, OSCP1, TMEM165, DALRD3, HES1, TCAF1, F2RL1, ZFP91-CNTF, RTN3, KRR1, CARMIL1, ANKHD1, ZNF202, LARP1, STX16, ARMC1, ZNF821, KLHL38, ZNF687, PAN2, ATRIP, CCDC186, ACIN1,
LRCH4, PGRMC1, MBD4, C6orf62, TINCR, SVIL, CNOT6L, INS-IGF2, SLC38A2, CTNNB1, MIS18A, KIAA0513, RAB30, USB1, B3GALT2, TRIM3, DYNLL1, CREB1, MSRB2, SERGEF, ZNF558, CDKN1B, PPFIBP1, RPL22, GJB2,
OCC1, MXD1, RPS16, PPM1J, CREM, POLR3G, KLHL21, NT5C3A, DOCK1, TGIF1, C19orf38, TECR, PGM1, TYW2, HSPA8, TRAPPC3, CCDC57, SLC35D1, HSF2, ACTR3, IDH1, LRP11, PRELID1, PURG, VCL,
EXOSC5, NABP2, SCAF8, CDK12, ZC3H11A, NSUN2, IAPP, TAF1B, TXNRD3, ATF7IP, ERN1, RPP38, NFS1, CDC25C, DYNLT1, FOXQ1, CFAP410, GJA1, THRB, RPL12, PHLDB2, PEX5, ICA1, MSANTD2, LPIN1,
GTF3C3, SEC31A, ESYT1, CDPF1, RANBP1, YOD1, ANKRD17, TSPAN4, NPC1, PIAS2, SMAD7, ALDH4A1, CHMP4A, CFAP99, DSG3, COX7A2, LRPPRC, STXBP4, CLK3, PAF1, PKIB, PIAS1, CCDC80, SLC38A6, CAMK2D,
ARPIN-AP3S2, HNRNPA3, STARD5, PTCD1, NREP, HSPA1L, RHOD, BAZ2A, GMEB1, ATG14, ZNF718, PTPN23, TLCD1, RAB27A, CDK5RAP2, SESN2, STX2, DARS1, DST, MAGT1, RAD21, GOLPH3, DDIT4, IRX2, RNF41,
SPRR1B, LGMN, CCDC12, TP53RK, UBXN2A, MBLAC2, RALBP1, AARS2, SLAIN2, SOD1, TLR1, C11orf71, FNIP1, SLC18B1, CKB, TAF6L, ANO8, RAB19, USF1, CLIC1, ZSWIM6, ACOX3, FAHD2A, SLC20A2, PAQR3,
GPN3, MYO7A, VMA12, PRPF40B, ZFP14, NR4A3, CASTOR1, RMI1, PARP14, GANC, SLC30A4, TMA7, H2BC5, ATF6, ALAD, PKNOX1, PTGES3, WDFY3, WHR1, ZC3H15, TENT4B, TMEM140, TPST2, JADE2, KIF3C,
ZNF737, RPL39, ATP6V0C, NRP2, KLF7, ME1, ZNF207, PAIP1, ODAD4, PHC2, FFAR3, SERPIND1, TBC1D32, H2AC6, MRPS16, ECM1, PSMD12, ZNF562, SCO2, B4GAT1, PAPSS1, ACVR1, KIDINS220, OR2F2, SAP30,
ASH2L, EFCAB12, CELF4, PLAA, MCEE, PLSCR1, ATP6V0B, PIGW, THBS1, WHAMM, TAF8, ATP6V1E2, UTRN, ZNF621, TMUB2, COQ8B, KHDC4, SNX13, ARL15, GRPEL1, HYAL3, GPCPD1, MYD88, CGRRF1, DBF4B,
JUP, GOLGB1, EMG1, EP300, TAX1BP1, SPINT1, CCNK, JAKMIP1, MIB2, ENO1, ATXN1L, GSTA4, EMC8, IGLV6-57, GTF2H3, GALNT11, PRPF19, SLC9A6, DHRS1, PARN, PTPN3, LIMCH1, ROBO1, RRP15, GAB2,
ACTL10, B4GALT3, ENDOD1, TTC17, CD164, LAMA2, CDR2L, ANP32E, MALT1, WBP11, IL4I1, GMFG, RARS2, DDX18, UGP2, SH3BGRL2, SNAP29, CLTC, C18orf21, RPAIN, RASSF5, VPS72, PKD2L2, C6orf52, YAP1,
MORC3, MICAL2, AGFG1, TRAV41, CPNE1, RPS10, SNRK, FAAP100, EFHD1, AHSA1, PC, MAN2A1, ZNF770, FMR1, CEP20, RNF139, ZMYM2, TAF1A, PAWR, RNF19A, GRM3, MMP16, GPRASP3, SKIC3, SPG11,
CPEB2, CDCP1, SUCO, H2AC12, EXPH5, DNAJC30, TREX1, LUZP1, ARMH1, HPSE, ST13, SEC24A, KIFBP, ARMC10, ATF4, SPEF2, RFT1, BICD2, SNIP1, ELOC, RPL13, THAP2, RO60, NPDC1, CLEC19A,
COQ7, DDX51, SVBP, PEAK1, C5orf52, COPG1, PTBP3, TNK1, LRRFIP2, POLE3, NFE2L2, TRAPPC11, H2BC4, CDKN2AIP, CISD2, PTMS, RTL10, TRAPPC9, SACK1H, DIAPH1, MGAT5, MEX3D, ARPC2, NCSTN, CHERP,
PRR5L, BDP1, KDM1B, PHAF1, ZNF280C, KLHDC9, C6orf163, AK2, RAG1, LRRC39, ASB7, TRERF1, COX8A, LDLR, MIA3, SRSF6, PRMT2IP, PSMC6, DLC1, LPXN, RAP2B, ZNF33A, BANP, NEGR1, BUD23,
ZNF446, SACK1G, PPDPF, HNRNPR, TOMM40, HERC6, DERA, IFIT1, ACAD11, CALCOCO1, JPH1, LRRC52, ASB5, TNS4, ARHGAP21, HAP1, ARHGEF37, CDK19, CENPBD1P, VCP, EIF2D, MYO6, SLC25A22, RNF144B, AHCYL2,
MAT2A, CNOT10, DGKI, FOXD1, ZNF585A, SUPT6H, TSPAN9, ARRDC4, CIRBP, PSKH1, PMEL, H2BC15, COG5, KBTBD4, PTPRA, FRZB, CCNL1, GPR146, DONSON, PEX39, SERPINI1, SMTN, WASF1, SLU7, BLCAP,
TMEM37, DSP, RBM12, ELL2, IPO11, CERT1, NBEA, EBNA1BP2, RCC1, WDR82, ACAP2, NCBP2, CLUL1, DELE1, MTMR10, EIF1AX, HSPH1, CCDC86, CCDC51, ZSCAN20, PRMT2, VPS45, MRPL35, TOM1L1, TM2D2,
DOCK9, CPSF2, WDR11, ARL4A, RPA3, NME1, OGFRL1, DCUN1D3, DENND5B, STAT2, DNAJB7, PPFIBP2, ARF1, OTUD6B, CHP1, PLPP4, SAXO6, RAB5IF, RAB39B, TAFA2, TAF1D, RPL13A, GFI1B, HBP1, RSBN1,
ZBTB6, FAM162A, ADAMTS17, SERF2, BMF, GK5, ZNF778, TBC1D20, ZFP2, ARF6, IFRD1, ZNFX1, INTS4, THSD8, WDR75, GMCL1, PFDN2, TNIP1, COPE, PRKAA2, ATP2C1, CDC42SE1, H2AC14, CAAP1, LRRC25,
FAM177A1, INTS9, AAGAB, SLC25A36, ZNF543, CEBPG, SDC4, ATP5F1EP2, KIF5B, CEP63, DNAJB2, PIGL, TMOD3, CNBP, POLR2B, SLK, SIRT1, HNRNPUL2, CIAO1, CLSPN, RFK, BEST3, PCYOX1L, NEFH, SNAP23,
TTLL12, GABRE, LY96, C2orf42, MITD1, EPB41, GLIPR1L1, BRAP, ADNP2, SLC6A8, EHBP1, SLC25A37, CTDNEP1, GCC1, MYC, SNX4, MED21, NOP10, DLGAP4, SEMA6C, MGRN1, CYP2R1, TPM4, ZDHHC3, HSD17B12,
EIF2AK2, RPN2, GATC, HDGF, ADAR, TMIE, RELL1, TSPAN2, TM2D3, MBOAT7, OSER1, TRIP4, EIF1, VPS52, TASP1, ITGA1, PERCC1, NUFIP2, RPS20, SPRING, SLC25A12, RPL37A, RORB, TLNRD1, BMPR2,
EPCAM, RECQL, LONRF1, ZBTB4, TBL2, SSBP2, CSRNP2, RHBDD1, ZNF628, CEP57L1, LAMP1, PSMB4, MYL12A, ICAM1, URGCP-MRPS24, PPP1R9B, SLC7A1, SAMD15, ERCC2, ZNF665, CEP95, LARP4, PIK3IP1, TAF9, ZNF616,
WDR43, SPIRE1, RALGDS, CCL2, USP47, DNAJC16, KLHL9, ZHX1-C8orf76, UBE2K, RRAGC, NADSYN1, UBAC2, APPBP2, KIF1B, SRGAP3, SCAMP5, ANXA10, PRNP, EMP1, TUBB4B, RPS2, FBXO16, C1orf210, DHX9, PTPN2,
PIGF, CDK13, GON4L, TRIM39, NUP210, PABPC4, IFT140, DIXDC1, MAD2L1BP, MIDEAS, TENT5C, NSMCE1, ARSG, NME4, TRAFD1, SLC7A5, NIBAN2, MED27, OXNAD1, MAP3K2, ADAP2, GLA, MCM8, CDKN2C, RECQL5,
SPINT2, GALK2, LGALS3, CORO2A, NBEAL2, ZBTB35, XPNPEP1, FUBP1, RBM23, ZNF398, SARS2, CRLF3, JPT1, CDC20B, PDE10A, STEAP4, SMIM2, TAF3, CPSF6, CDS2, KDM4A, OGA, PSD4, ABHD18, H2AZ2,
PRELID2, TBX3, HRH1, DLG4, MBTD1, NOL4, RPL38, ACVRL1, POM121, LUZP2, ZNF2, EIF1B, APOO, MARCHF1, SURF1, FAM168B, CCDC81, MTMR9, USP15, NOP9, ADISSP, RAPGEFL1, C1GALT1C1, PSAP, KRT10-AS1,
RAD50, TIMM44, ZNF511-PRAP1, G3BP1, RUNX1, MRPS17, G3BP2, ST20, ZNF644, SIAE, NEU1, TRAV23DV6, KRT16, NUDCD2, SRD5A1, PRAG1, ZNF789, SLC16A13, APLF, EIF2B1, HRNR, MCM6, PNRC2, CIMAP1C, RND3,
KHDC1, DUSP23, ZBTB41, VPS26C, MFF, PET100, CREBL2, HMGN1, ZNF239, PRKCH, MFAP3, RGS17, SMIM19, SYNGAP1, DEGS1, PXT1, DBP, KIF12, IER3, AURKAIP1, OPCML, TBCD, ESCO1, FAM78B, KLC4,
NACC1, MICOS10, BIRC2, GABRR3, C3orf52, DUSP18, SLC16A11, STRAP, ETF1, TPR, EFHD2, E2F3, FSAF1, PPP1R35, ITSN1, GSPT1, RAPGEF5, R3HDM2, ST6GALNAC5, SLC67A2, GPR157, ITPRID2, VPS33B, MBD3L1, PLD1,
PRPF4, UNC80, DHX58, ZNF37A, DLX3, MPRIP, TMSB4X, REV3L, AAK1, ELOB, SLC39A9, TSEN2, NUFIP1, SLC25A4, FBXL19, ANKRD52, SUCLA2, ANXA3, TUBGCP5, CSNK1E, STOML2, CS, LRRC37A3, RPL36A-HNRNPH2, CCDC121,
CNNM3, GGA1, FBXL12, RFLNA, RETSAT, TMEM131L, SURF4, SLC35A4, RAF1, CYTH1, CD81, WTAP, DHX36, C18orf32, DENND2C, LEMD3, NRARP, PTPN1, MARVELD3, SOCS3, FRK, CALM2, NOXO1, QKI, PRRC2B,
LGALS3BP, COPB2, GFER, CNTD1, POLR3E, RBM34, MT1X, CTR9, CENPO, NPR3, CCDC102A, VWA5A, TNFAIP1, BET1L, IFIT5, AHCY, MARCHF7, PCBD2, PRRC2A, MAFA, COPS8, HNRNPDL, PLEC, ZNF625, TPP1,
BRINP2, NRF1, GPX2, CATSPERG, RAB33B, UXT, HNRNPA0, GABPB1, GLUL, CITED2, TADA3, SEL1L, CLDN6, EME1, ULK2, ARHGAP29, TCAIM, JUNB, TAF5, SPAG5, TM9SF1, CENPT, SERPINB8, B4GALNT3, TMEM126A,
DHX38, RBM4, RACK1, RAB1A, ITIH5, CSTPP1, STX16-NPEPL1, ABHD11, LRRC34, CYP39A1, TUBB2A, OTUD5, WASF2, ZNF462, PELO, ZDHHC7, HDAC11, C2CD2L, IST1, STK38L, SLX4IP, NUP107, USP51, PITX2, RPP14,
TUFT1, EPHB3, IL1R1, DDX24, RTCA, ARSK, MDH2, COQ2, SLC25A44, SUPT5H, ANKRD11, RBM14, CLU, PER3, U2AF2, SUMF2, NSD3, UQCRB, ISG15, KIAA0753, NXT1, UBE2D1, ALG1, ATP6AP1L, C14orf119,
LIMD1, SRI, TJAP1, PMAIP1, ZNF784, HMG20B, AXIN1, UTP3, XAB2, EPB41L5, RAB39A, ACSF2, LRRC40, ESPN, MCU, H2BC12, ATP5F1E, GCDH, SNAI1, LIPA, SNRPG, BRCA2, PAK2, KDM3A, MTPN,
SLC52A2, ING5, MEGF6, YWHAZ, GAR1, MMS19, ASB16, SUGT1, LFNG, DLX1, BTBD19, COLGALT1, SNX29, PANK3, FUZ, KRT8, HNRNPH3, EGFR, GRN, TFDP1, MED13L, IGLV3-9, GOT1, IQUB, KCNJ8,
ZNRD2, DDX3X, ST6GALNAC6, ATAD3A, PIKFYVE, METTL23, MAP3K13, FZD3, DMXL1, TSPYL1, CLYBL, TMED2, RAC1, SOS2, MTG1, MTIF3, ZNF335, DHX8, AMOTL2, NDUFA10, UTS2B, ZFYVE9, PSMA6, ATXN7L1, MED18,
RPS4X, DDX21, TESK2, ZNF625-ZNF20, REXO1, RLF, NMD3, ZNF345, PSMB1, PDE11A, TICAM1, PLD3, ACBD3, TMEM70, PLEKHA2, ZBTB12, NT5DC2, TCP11L1, COL27A1, PISD, TMED8, SLC7A11, HJV, INTS5, POLG2,
SCYL3, ATAD2, C19orf47, SSH1, FBXO31, VWA8, PCARE, UCHL3, TENT5A, ALG9, NCLN, PYM1, TBC1D15, SLC25A24, NUTF2, BRSK1, IFI27, SEC14L5, SYS1-DBNDD2, PTK2B, CDC73, LTA4H, ADSS1, CORO1C, SLC38A10,
RAB4B, HIRA, VAMP2, MAP3K14, RPL35, RWDD4, MICAL3, PERP, SLC29A1, TNRC18, KIFC1, MRPS25, USP36, CLTA, HPS5, NUS1, TMEM238, ZNF580, SLC35G2, ARFIP2, ITGB8, USP37, TMEM260, SECISBP2, THBS4,
ITPKC, LLGL2, EHMT1, SYCE3, PIGG, PGLS, RFX2, SYCE2, NRBP1, NME7, DDX60, LRRC4, CCNA2, SERPINB13, DOCK4, STX7, SELENOW, PLAGL1, UFL1, GTPBP8, FZD1, TRIM29, CBLN3, OXSR1, RPS3,
C20orf203, ZNF711, HDAC9, ZSCAN5A, RSRC2, KDM4B, ASXL2, PRKRA, GNB1L, BSCL2, PPID, POU2F3, TSPAN31, CAPZA1, ERMP1, NUCKS1, SINHCAF, WBP4, CRKL, LETM1, EPC1, IL1RN, GJB6, TMCC3, GSDMC,
FBXO32, HARBI1, RFESD, TMEM95, IPO7, CD46, ZNF736, ANGPTL4, CARS1, NDUFA2, SLC44A2, TTC9C, NR2C2, MIIP, MTCP1, COPS4, ITGA2, GATB, PDHX, USP42, IPMK, MED4, DDX19B, MLF2, LNPK,
PRR34, PRXL2A, METRNL, CAPRIN2, ERCC4, HMGCR, RND1, ALDOB, C2CD5, GPR148, OR51J1, ALS2CL, VPS28, CDC7, NLE1, CRYBA2, TNRC6B, INSIG2, MRPL22, C11orf65, LPCAT1, DSTN, GIN1, QSER1, SEMA4C,
TAF7, RGS12, INIP, MAPK10, BACH1, GTF2F2, AREL1, CDC26, CSNK1G1, ZNF672, LACC1, ARHGEF9, METTL25, TOMM20, FRMD4A, ERGIC2, LSM4, RAB18, ISX, SIX5, ZNF799, ANKRD33, GALNT10, PSORS1C1, NPAS2,
API5, ASMTL, TMCC1, BNIP1, SLC27A4, NSRP1, OIP5, SGO1, ZNF92, PI4K2A, YJU2B, STIL, BDKRB2, DLX5, GOLPH3L, RTL5, TAF15, ABHD17B, SERTAD2, CNOT9, TXLNA, MX1, ZNF354A, PPP1R13B, NR1D2,
CFAP68, NFE2L1, IBTK, PELI1, SYVN1, NOL6, CNOT7, ERLN, PAFAH1B2, TRAP1, HES4, SHISAL2B, SCLY, FARP2, PPP2CA, OAT, LRTOMT, BCAS2, FBF1, ARMC5, CHMP5, SLC2A1, ARL5A, TMEM9B, ZNF516,
SEMA6A, PTPRF, NECTIN3, EIF3J, UQCRC2, MATR3, MED13, ZSCAN31, RBM45, CA2, ANO10, SEC14L1, ITGAE, CBX6, SYK, TRNT1, ATP5MF, TCF25, CCT7, FAM133B, MAP3K5, IRF6, NUBP1, RPL32, PDLIM1,
CHD2, DNER, GPSM3, TFCP2L1, PRPF40A, CDH6, RAB2B, CCDC157, VMA21, LRRC27, MAP1A, MRPL3, TFB1M, EOLA2, YTHDF3, TACO1, RSL1D1, ZCCHC4, OTUD4, SAMD8, TCHP, SLC16A6, SRRM5, LARS1, POLR3D,
VEGFA, IRF2BP1, ERBIN, TCERG1, ATP5F1B, HSPB1, ENOPH1, EEF1A1, NDFIP2, GSK3B, CEP295NL, HYCC1, CADM1, FAM120AOS, MARVELD2, LTB4R, SMPDL3B, DCTPP1, CALML4, TOGARAM1, ADSS2, SPPL3, GTF2E1, IMPDH2, ERCC1,
RPS4Y1, CD300LG, SRSF11, IKBKE, RPL23, EXD1, APIP, SULF2, PBX1, ZNF502, ANO6, TEC, XRN1, PABPC1, BBX, SEMA3C, CHMP1B, WARS1, IL23A, UQCC6, SATL1, LYPD5, LIPT1, DYNC2H1, TRMT2A,
CHCT1, DYNC2I2, THAP5, SLC25A28, GAREM1, PPP5D1P, H4C1, PXDC1, CHIT1, CHIC2, METTL13, TSC22D3, KIAA1217, PRR14L, EHD2, CIAPIN1, MUC15, SEMA3F, RHOH, BRD9, PRDM4, ADK, SRSF7, SERINC5, RB1,
CKAP2, PAIP2B, DEFB113, PEA15, MLH1, SH2D4B, DRC9, SELENOS, SOX9, KARS1, NDUFA9, TXNDC11, LYRM1, CYSTM1, GPALPP1, RPL35A, DYNLL2, CCSER2, TBK1, TERF2, PAN3, ZKSCAN3, XPO5, CIART, OTUB1,
L3HYPDH, ZNF664, H2BC21, DNAJC3, ARPC4-TTLL3, UPF1, EFCC1, LIMS1, ADAM8, FAM241B, GPD2, CTBS, RIPPLY2, PGCKA1, SLIT2, TMEM242, GABARAPL1, TSPAN14, POLR3B, NUP153, CD163L1, NKIRAS2, SRRM2, BCKDHB, ITGA6,
HSPA2, MED28, PRXL2C, INPPL1, LRRC58, TMEM184B, UQCR11, AHDC1, NUDT4B, CINP, H1-3, ASCC3, USP48, ZNF106, NPLOC4, POLR1D, NARS2, SRC, RPS6, TTC22, NCAPG, FBXL6, ZSWIM8, LRRC7, SIL1,
OBSL1, SLC11A2, RDH11, HAUS2, LMAN2L, MNT, PIBF1, RPL4, CRYM, PRDM1, SLC35H1, COPS2, BFAR, TM4SF4, POLI, WDR81, GIPR, DAAM1, SCG3, C5orf24, CNP, BCR, NOTCH2, PAPOLG, ZNF410,
TLE2, BAIAP2L1, CLUH, CA14, SEC22A, MCRS1, P4HA1, RAD52, DDX59, ZNF627, MRPL28, EIF4A1, CENPC, BABAM2, RAB28, GLG1, PRC1, IER5, IFI44, IFIH1, TBCCD1, BCL9L, EWSR1, NXPE3, SAMTOR,
ZNF592, FAAH2, FBN2, SREBF2, PHB2, SRP9, TMEM141, SLC20A1, MND1, NDUFA7, GYG1, PLK3, CCDC34, ZFP91, ELMOD2, C8orf33, POLE2, LRRC8A, FBXO3, RGS5, SPSB3, RELA, ADAM9, TP53INP1, UBE2L3,
NDEL1, HEATR5A, PTEN, SYT2, CCDC47, KIF13A, HEXIM2, LMBRD1, FAM194C, UBE2R2, PDXDC1, SRSF3, PLK4, EIF2S1, INS, HNRNPM, FNIP2, DNAJA4, TK2, RC3H2, ATG16L2, UBE2Z, KLHL20, GPI, H2AC7,
MCTP1, PALLD, KDM2A, PYGO2, CEBPZOS, MTUS2, PDE9A, MNAT1, DGUOK, MYO10, RBPJ, TLE4, SYT14, WDR48, ASF1A, KLK5, UBR1, MFSD11, ORC3, FNDC3B, OLFM3, NOSIP, GET4, GSTP1, HMMR
